Pathway: Signaling by MST1
Species: Rattus norvegicus
Database: Reactome, Enrichment Map gene sets
Identifier: 10186649
Note: members projected from human orthologs

Genes (5):
Hpn, Spint2, Spint1, Mst1r, Mst1
